Organism: Aspergillus nidulans FGSC A4
Source: Gene Ontology annotations
Aspect: biological process
Evidence codes: IEA electronic annotation

Genes annotated directly (1):
- gem1 (ERMES complex Ca(2+)-binding regulatory GTPase GEM1): involved in, IEA

Further genes annotated to more specific terms (3):
capA ANIA_07742 ANIA_04955

GO term: regulation of mitochondrion organization
Any process that modulates the frequency, rate or extent of a process involved in the formation, arrangement of constituent parts, or disassembly of a mitochondrion.
Identifier: GO:0010821
Synonyms: regulation of mitochondrion organisation
Parent terms: is a regulation of organelle organization
Regulates: regulates mitochondrion organization
Child terms with annotated genes: regulation of mitochondrial fission (2); positive regulation of mitochondrial DNA metabolic process (1)
